Organism: Homo sapiens
Source: miEAA, miRTarBase mature

microRNAs (10):
hsa-let-7a-5p hsa-miR-1238-3p hsa-miR-202-5p hsa-miR-4691-5p hsa-miR-5193 hsa-miR-627-3p hsa-miR-660-3p hsa-miR-670-3p hsa-miR-6749-3p hsa-miR-6792-3p

microRNA set: FAM13C
